Organism: Homo sapiens
Source: Probes & Drugs

Targets (5):
- CHRM5 (cholinergic receptor muscarinic 5): biochemical pActivity 7.84
- CHRM3 (cholinergic receptor muscarinic 3): biochemical pActivity 7.84
- CHRM1 (cholinergic receptor muscarinic 1): biochemical pActivity 7.84
- CHRM2 (cholinergic receptor muscarinic 2): biochemical pActivity 7.84
- CHRM4 (cholinergic receptor muscarinic 4): biochemical pActivity 7.84

Compound: U 80816
